Organism: Homo sapiens
Source: Harmonizome dataset Rummagene Transcription Factor Associations 2026
Set type: transcription factor
Association: gene-transcription factor associations from automated text-mining of biomedical literature
Measurement: association by text-mining

Genes (55):
XTBD1, ICAM3, HSPE1, BRWD1, FRA10AC1, DNPH1, ELOVL5, GTF3A, SSB, CACYBP, C1QBP, FYN, NAE1, CCT4, FAM162A, ARHGEF3, RPA2, ANKHD1, RBM4, CYFIP2, VPS51, C15orf61, CORO1B, MAP4K1, MAPK1IP1L,
SNU13, ZNF83, ACP1, DNAJC19, FBXO21, EIF3D, MED4, RFTN1, ZRANB2, HNRNPF, PDCD2, TPR, SMIM26, CCT7, RANGRF, LEO1, PIM3, CCNG1, SIGIRR, TMEM134, TRIM69, RASSF5, CHORDC1, VBP1, DENND1C,
RPA3, EIF4B, METTL23, BCAS2, ZBTB24

Set: PMC11665843-SYB2-18-218-s001.pdf-181-BATF_BATF
Study: PMC11665843
